Organism: Homo sapiens
Source: Harmonizome dataset CCLE Cell Line Gene CNV Profiles
Set type: cell line
Association: gene-cell line associations by copy number variation of gene across cell lines
Measurement: copy number variation by microarray

High copy number (726):
SUPT20HL2, POLR2G, ENPP4, CLIC5, ZBTB3, FLJ38576, FAT1, TLR3, CFAP97, SLED1, LINC01093, SLC25A4, HELT, LOC728175, CASP3, ACSL1, MIR3945, LOC731424, CENPU, RCAN2, CFAP96, LRP2BP, ANKRD37, CCDC110, UFSP2,
PDLIM3, F11, CYP4V2, KLKB1, MTNR1A, F11-AS1, KLHL15, PRDX4, ZFX-AS1, ZFX, APOO, EIF2S3, CXorf58, SAT1, STOX2, LINC00290, SORBS2, ENPP5, IRF2, ACOT9, SNX25, STX8, DERL2, C1QBP, WSCD1,
LOC339166, HASPIN, MGC45800, MIR1305, TRAPPC11, CLDN22, CLDN24, ITGAE, RWDD4, LOC389247, ING2, CDKN2AIP, WWC2, CIBAR1P2, WWC2-AS2, DCTD, FAM149A, SLC52A1, ENPP6, ZNF232, ZFP3, MIS12, LOC728392, NLRP1, GGNBP1,
LINC00336, BAK1, SYNGAP1, MIR5004, CUTA, ZBTB9, PHF1, KIFC1, DCAF8L2, MAGEB10, RPAIN, NUP88, ATP2A3, P2RX1, TENM3, LOC339975, ZNF594, USP6, SCIMP, LOC100130950, C17orf100, MIR4520-1, MIR4520-2, ALOX15P1, TXNDC17,
MED31, SLC13A5, KIAA0753, FBXO39, XAF1, TAX1BP3, EMC6, P2RX5, P2RX5-TAX1BP3, SHPK, TRPV1, PIMREG, AIPL1, PITPNM3, TNFSF12, POLR2A, TNFSF12-TNFSF13, SLC35G6, NLGN2, CHRNB1, ZBTB4, SPEM1, SPEM2, PLSCR3, TMEM102,
FGF11, SLC2A4, TNK1, TMEM256-PLSCR3, TMEM256, EIF5A, GPS2, NEURL4, ACAP1, YBX2, PLD2, PSMB6, GLTPD2, ZFP42, SPAG7, CAMTA2, INCA1, ENO3, KIF1C, VMO1, TRIML2, TRIML1, CYB5D2, ZMYND15, RABEP1,
IP6K3, MLN, LEMD2, LOC100294145, HLA-DPB2, HLA-DMB, MIR219A1, VPS52, SLC39A7, HSD17B8, HCG25, RING1, BRD2, HLA-DMA, HLA-DPB1, HLA-DPA1, PFDN6, RGL2, B3GALT4, HLA-DOA, RPS18, TAPBP, WDR46, ZBTB22, DAXX,
RXRB, COL11A2, HLA-DQB2, HLA-DQA2, LINC01016, UQCC2, HSP90AA4P, ZZEF1, CAMKK1, NCBP3, UBE2G1, MIR324, ACADVL, CTDNEP1, CLDN7, ELP5, GABARAP, DVL2, PHF23, TEKT1, ALOX12P2, DHX33, ITPR3, TM4SF5, HLA-DRA,
BTNL2, HCG23, CTNS, ANKFY1, FRG1, MED11, ARRB2, PELP1, CHRNE, C17orf107, SLC25A11, PFN1, GP1BA, RNF167, CXCL16, MINK1, SMTNL2, MIR548A2, TAP1, PSMB9, PSMB8, PSMB8-AS1, TAP2, SPNS3, TAF11,
SPDEF, DLG4, PACSIN1, ASGR1, RPS10, SLC16A11, CLEC10A, TSBP1, MIR1275, ASGR2, MYBBP1A, GGT6, SPNS2, SNRPC, HLA-DOB, ILRUN, GRM4, HMGA1, SMIM29, NUDT3, RPS10-NUDT3, LGSN, RNASEK-C17orf49, SLC16A13, RNASEK,
MIR195, LOC100506713, BACC1, MIR497, BCL6B, ALOX12, MIR497HG, HLA-A, OR2J3, ZNF311, OR2B3, OR2W1, LOC100129636, LOC401242, TRIM27, MAS1L, OR2H1, OR12D3, OR10C1, OR11A1, OR12D2, OR5V1, OR14J1, PRRT1, AGPAT1,
LOC100507547, AGER, PBX2, EGFL8, RNF5, PPT2, FKBPL, GPSM3, PPT2-EGFL8, NOTCH4, KCTD20, PXT1, STK38, ALOX15, CYP21A1P, CYP21A2, TNXA, WHR1, C4B_2, C4A, C4B, DXO, SKIC2, MIR1236, NEU1,
SNORD48, SNORD52, HSPA1B, SNHG32, NELFE, ZBTB12, SLC44A4, C2, HSPA1A, CFB, EHMT2, SAPCD1, VARS1, VWA7, HSPA1L, LSM2, HCG4, LOC554223, OR2H2, LINC01015, SNORD32B, HLA-G, HLA-F-AS1, IFITM4P, UBD,
MOG, HLA-F, ZFP57, GABBR1, HCG9, BLTP3A, LHFPL5, ARMC12, MIR5690, CLPSL2, RPL10A, FANCE, LOC285847, TRIM26, HLA-L, TRIM40, TRIM10, TRIM31, TRIM15, PPARD, TCP11, DEF6, ZNF76, TULP1, TEAD3,
PNPLA1, BRPF3, SLC26A8, MAPK14, MAPK13, SRPK1, BNIP5, ANKS1A, LTA, LTB, TNF, LST1, NCR3, POLR1HASP, KHDRBS2, HLA-J, POLR1H, PPP1R11, RNF39, PTP4A1, PHF3, OR2J2, SRSF3, MIR3925, CDKN1A,
HCG4B, KCTD11, TMEM95, CLIC1, DDAH2, MPIG6B, MSH5-SAPCD1, MSH5, HCG18, HCG17, SCUBE3, PRRC2A, SNORA38, BAG6, APOM, AIF1, SNORD117, NFKBIL1, ATP6V1G2-DDX39B, MCCD1, SNORD84, DDX39B, ATP6V1G2, MICB, HCG26,
GTPBP2, RAB44, LY6G6C, LY6G6F, LY6G6D, ABHD16A, LY6G6E, GPANK1, LY6G5C, MIR4646, C6orf47, LY6G5B, CSNK2B, VEGFA, LINC01512, LINC03040, NFKBIE, HSP90AB1, SLC35B2, TMEM151B, MIR4647, DRC5, MRPL14, ATF6B, TRIM39,
RPP21, TRIM39-RPP21, TBC1D22B, CMTR1, CCDC167, PIM1, TMEM63B, CAPN11, CPNE5, C6orf89, PPIL1, MIR4462, MDGA1, MTCH1, PI16, HLA-E, DHX16, C6orf136, MIR877, PPP1R10, GNL1, ABCF1, ATAT1, PRR3, MRPS18B,
MAD2L1BP, SLC29A1, MIR4642, MRPS18A, AARS2, SPATS1, RSPH9, FKBP5, RNF8, FGD2, POLH, CDC5L, TMEM217, HLA-H, RBM33, LINC01098, KCNK5, GLP1R, SAYSD1, KCNK16, KCNK17, GLO1, LINC01060, PRIMPOL, DNAH8,
LOC100131047, ABCC10, TTBK1, CRIP3, ZNF318, SLC22A7, XPO5, YIPF3, POLR1C, TJAP1, DLK2, LRRC73, PTCRA, PEX6, MEA1, MRPL2, CUL7, GNMT, PPP2R5D, KLHDC3, RRP36, CNPY3, CLPS, BTBD9, SRF,
CUL9, DNPH1, LINC00951, LRFN2, TDRG1, ADCY10P1, UNC5CL, NFYA, TREML1, APOBEC2, TSPO2, OARD1, HLA-DQA1, ZFAND3, SUPT3H, PTK7, CLPSL1, KLC4, KIF6, TREM2, PEX39, RPL7L1, LGALS9B, MEIS3P1, DAAM2,
MOCS1, FOXP4, TREML2, MIR4641, TREML3P, MIR1288, NCR2, TREM1, TREML5P, TREML4, BICRAL, ATP6V0CP3, TBCC, CENPV, UBB, PRPH2, MDFI, TFEB, PGC, UBR2, PIGL, CDRT15L2, TTC19, TRIM16, SNORD65,
TRPV2, SNORD49B, SNORD49A, TBC1D26, CDRT15P2, ZSWIM7, ADORA2B, TOMM6, PRICKLE4, FRS3, MIR548D2, MIR548AA2, ZNF286A, ZNF287, SMCR5, NCOR1, OR5W2, TRERF1, MTRNR2L1, TMEM11, NATD1, FLJ36000, TNXB, GUCA1B, MRPS10,
PLA2G6, KIF26A, ASPG, MIR203A, MIR203B, CCDC144CP, MIR33B, SREBF1, WWOX, LRRC75A, SNHG29, BYSL, MED20, ATP5MJ, CISD2, TDRD9, RD3L, USP49, PPP1R13B-DT, UBE2D3, USP22, PEMT, KRT16P3, CCND3, GUCA1A,
C6orf132, TAF8, DHRS7B, CCDC144NL, AMN, TOM1L2, SLC9B1, DDIT4L, MIEF2, SMCR8, SHMT1, NFKB1, SLC9B2, S100A8, EMCN, BDH2, KCNJ12, KCNJ18, ZNF624, MAP2K3, TRAF3, FOXO3B, SACK1G, LOC256880, H2AZ1,
FBXW10, TVP23B, FLII, ATPAF2, GID4, ZFYVE21, CDC42BPB, XRCC3, LLGL1, ALKBH5, MYO15A, DRG2, PPP1R13B, DNAJB14, LAMTOR3, DAPP1, TOP3A, PLD6, COPS3, TACR3, CENPE, SPECC1, MTTP, TRMT10A, MARK3,
RCOR1, TRMT61A, CKB, BAG5, SMARCAD1, EIF5, SNORA28, PRPSAP2, KLC1, RASD1, DRC3, AKAP10, S100A12, RAI1, PDHA2, LINC00605, TNFAIP2, EXOC3L4, LINC01216, MANBA, FLCN, MED9, NT5M, HPGDS, TNFRSF13B,
MPRIP, PPP3CA-DT, ADH7, KRT17P5, COA8, C4orf17, SLC5A10, TRIM16L, TBC1D28, FAM27E5, ARHGEF38, AIMP1, GIMD1, ALDH3A1, SLC39A8, CBY3, CXXC4, GSTCD, ATOH1, ZNF286B, PPP3CA, TET2, ARHGEF38-IT1, ADH1A, ADH1B,
ADH1C, PCNAP1, ADH6, EVPLL, PPA2, ULK2, SLC47A2, ALDH3A2, TBCK, INTS12, DKK2, NPNT, AP5S1, ADH4, ADH5, LINC02693, MAVS, NEUROG2, MIR367, MIR302C, MIR302B, MIR302D, MIR302A, ZGRF1, LARP7,
MIR548AI

Low copy number (225):
EGLN1, S100G, MIR4280, AGO3, RASA1, TEKT2, HOOK1, COL8A2, MIR548AX, ADPRS, AGMO, FCGR1CP, ETV7, PSMG3, INTS1, TFAMP1, PSMG3-AS1, MAFK, TMEM184A, ELFN1, RAPGEF5, CFAP20DC, HSD3BP4, SYAP1, RUMY2,
H2BP1, FCGR1BP, MICALL2, TP53BP2, MIR4655, USP43, UNCX, MIR181A1HG, CTPS2, HSD3B1, HSD3B2, H2BC18, NBPF3, ZFAND2A, MIR339, FOXL3-OT1, LOC442497, CYP2W1, KLF12, KIFAP3, POU4F1, ADAM30, ZNF697, REG4, NBPF7P,
NOTCH2, HAO2, PPIAL4G, RUMY4, ANKRD20A12P, WARS2, TBX15, PDGFA, FLJ44511, COX19, FAM20C, OR2T5, IL1RAPL1, MYCBP2-AS1, MIR3665, DENND1B, LINC00331, DNAAF5, OBI1, EMBP1, GET4, SUN1, ACOD1, FBXL3, BTF3P11,
CLN5, LINC00622, PHGDH, PRKAR1B, GPR146, CCDC102B, SLAIN1, NDFIP2-AS1, TCP10L2, SPAG17, TENT5C, GDAP2, WDR3, RBM26, RBM26-AS1, KCTD12, UCHL3, LMO7DN, LINC00446, ADAP1, NDFIP2, LOC100128714, COMMD6, LINC00347, LINC00381,
CTAGE11P, GPER1, HMGCS2, LOC388692, SPRY2, SCEL, PPP2R2B, HDAC9, MYCBP2, GOLGA6L9, RPS17, TBC1D4, DIS3, BORA, FBXW8, EDNRB, LINC00907, MZT1, PIBF1, KLF5, MAD1L1, LINC00348, PRAMEF11, OR2T3, COL22A1,
DACH1, OR2T2, LMO7, SNRPE, LINC00628, LOC649330, HNRNPCL1, MDM4, LINC00303, SOX13, ETNK2, KISS1, REN, GOLT1A, LIAT1, SRGAP2B, CHLSN, PRAMEF2, PIK3C2B, CDKN2C, TMEM81, RBBP5, TMCC2, DSTYK, FAF1,
CNTN2, LRRN2, NUAK2, LOC284578, CDK18, LEMD1-AS1, SLC60A1, ELK4, NUCKS1, SLC45A3, LOC284581, RAB29, SLC41A1, MIR135B, KLHDC8A, ANKRD36, SLC26A9, PM20D1, MIR4735, LEMD1, RUMY1, CFH, AVPR1B, PPP1R15B, SRGAP2,
FCMR, IL24, FCAMR, PIGR, KCNT2, IKBKE, DYRK3, RASSF5, YOD1, PFKFB2, C4BPA, C4BPB, CD55, IL10, FBXO28, DEGS1, NFASC, RHEX, C1orf116, IL20, MIR205HG, MIR205, CAPN8, MIR4742, CNIH4,
WDR26, CCDC185, TRAF3IP3, C1orf74, IRF6, HSD11B1, G0S2, LBR, MAPKAPK2, CR2, IL19, BROX, MIA3, AIDA, FAM177B, TAF1A, HHIPL2, HBEGF, MIR320B2, LINC02817, FNDC3B, CD34, SERTAD4, SERTAD4-AS1, DUSP10

Set: MOLP2
cell line derived from haematopoietic_and_lymphoid_tissue (Cancer Cell Line Encyclopedia)
